DRONABINOL
Homo sapiens, Harmonizome dataset DGIdb Drug Targets 2026

Link: https://dgidb.org/results?searchType=drug&searchTerms=DRONABINOL
Set type: drug
Association: protein-drug associations by data aggregation and curation
Measurement: association by data aggregation

Genes (17):
- PLA2G2A (phospholipase A2 group IIA)
- TSHB (thyroid stimulating hormone subunit beta)
- CNR1 (cannabinoid receptor 1)
- GPR18 (G protein-coupled receptor 18)
- GLRA3 (glycine receptor alpha 3)
- GGT1 (gamma-glutamyltransferase 1)
- TRPM8 (transient receptor potential cation channel subfamily M member 8)
- FAAH (fatty acid amide hydrolase)
- GLRA2 (glycine receptor alpha 2)
- GFAP (glial fibrillary acidic protein)
- CNR2 (cannabinoid receptor 2)
- GLRA1 (glycine receptor alpha 1)
- GPR55 (G protein-coupled receptor 55)
- BDNF (brain derived neurotrophic factor)
- TRPA1 (transient receptor potential cation channel subfamily A member 1)
- ABCB1 (ATP binding cassette subfamily B member 1)
- CYP2C9 (cytochrome P450 family 2 subfamily C member 9)
